Organism: Homo sapiens
Source: miEAA, GO Annotations indirect mature

microRNAs (24):
- hsa-miR-625-5p
- hsa-miR-4505
- hsa-miR-335-5p
- hsa-miR-4731-5p
- hsa-miR-6793-3p
- hsa-miR-4665-5p
- hsa-miR-637
- hsa-miR-5001-5p
- hsa-miR-5698
- hsa-miR-4492
- hsa-miR-4498
- hsa-miR-6870-5p
- hsa-miR-6780b-5p
- hsa-miR-4271
- hsa-miR-1275
- hsa-miR-5787
- hsa-miR-762
- hsa-miR-4525
- hsa-miR-6085
- hsa-miR-361-3p
- hsa-miR-4723-5p
- hsa-miR-5010-5p
- hsa-miR-4725-3p
- hsa-miR-7111-5p

microRNA set: riboflavin binding (GO:1902444)
